Transcription factor: Nr1d2 (nuclear receptor subfamily 1, group D, member 2) (part 2 of 3)
Species: Mus musculus
Database: TFLink, small- and large-scale evidence

Targets, continued:
Gigyf2, Gimap1, Gimap4, Gimap6, Gimap9, Gin1, Ginm1, Gins1, Gins2, Gins3, Gins4, Git1, Git2, Gja1, Gja5, Gjb1, Gjb2, Gje1, Gk, Glcci1, Glce, Gldc, Gle1, Glg1, Gli1,
Glipr1l2, Glis3, Glo1, Glod4, Glrb, Glrx, Glrx2, Glrx3, Gls, Glt28d2, Glt8d2, Glud1, Glul, Glyat, Glyctk, Glyr1, Gm10032, Gm10190, Gm10277, Gm10309, Gm10382, Gm10447, Gm10549, Gm10563, Gm10642,
Gm10644, Gm10699, Gm10715, Gm10717, Gm10718, Gm10719, Gm10720, Gm10722, Gm10762, Gm10778, Gm10941, Gm11032, Gm11042, Gm11146, Gm11168, Gm11992, Gm12258, Gm12353, Gm13547, Gm16253, Gm17349, Gm17364, Gm17374, Gm17662, Gm1968,
Gm20390, Gm20422, Gm20441, Gm20449, Gm20458, Gm20503, Gm20521, Gm20537, Gm20695, Gm20715, Gm21738, Gm21958, Gm21969, Gm21974, Gm21992, Gm26596, Gm26620, Gm26920, Gm26938, Gm26965, Gm27021, Gm27029, Gm28036, Gm28043, Gm28044,
Gm28051, Gm28557, Gm29133, Gm29394, Gm29427, Gm29609, Gm2a, Gm3625, Gm37240, Gm37988, Gm38303, Gm42688, Gm42791, Gm42878, Gm42906, Gm43302, Gm43552, Gm43738, Gm44501, Gm44503, Gm4792, Gm4861, Gm49342, Gm49486, Gm4952,
Gm49948, Gm5113, Gm5134, Gm5141, Gm5444, Gm5447, Gm5464, Gm5475, Gm5617, Gm5627, Gm6658, Gm7008, Gm7276, Gm826, Gm973, Gm9776, Gm9903, Gm9955, Gm9958, Gm9961, Gm9978, Gmcl1, Gmds, Gmeb1, Gmeb2,
Gmfb, Gmfg, Gmnn, Gmppa, Gmppb, Gmpr2, Gmps, Gna11, Gna13, Gna14, Gnai2, Gnaq, Gnas, Gnb1, Gnb2, Gne, Gng12, Gng14, Gng3, Gng7, Gngt2, Gnl2, Gnl3, Gnl3l, Gnmt,
Gnpat, Gnpda2, Gnpnat1, Gnptab, Gnptg, Gns, Golga1, Golga3, Golga5, Golga7, Golim4, Golm1, Golph3, Golt1b, Gon4l, Gon7, Gorasp2, Gosr1, Got1, Got2, Gpat4, Gpatch1, Gpatch11, Gpatch2, Gpatch2l,
Gpatch4, Gpatch8, Gpbp1, Gpbp1l1, Gpcpd1, Gpd1, Gpd1l, Gpd2, Gphn, Gpi1, Gpld1, Gpn3, Gpr107, Gpr108, Gpr137, Gpr146, Gpr155, Gpr15lg, Gpr19, Gpr21, Gpr22, Gpr3, Gpr39, Gpr65, Gpr84,
Gprasp1, Gprc5a, Gprc5c, Gprin3, Gps1, Gpt, Gpt2, Gpx1, Gpx4, Gramd1a, Gramd1b, Gramd4, Grap, Grb10, Grb14, Grb2, Grb7, Grcc10, Greb1, Greb1l, Grep1, Grid2ip, Grin3b, Grk2, Grk3,
Grk4, Grk5, Grm5, Grm8, Grn, Grpel2, Grsf1, Grtp1, Grwd1, Gsap, Gsdmd, Gse1, Gsg1, Gsk3a, Gsn, Gspt1, Gsr, Gss, Gsta2, Gsta3, Gsta4, Gstk1, Gstm1, Gstm2, Gstm3,
Gstm6, Gstm7, Gsto1, Gstt1, Gstt2, Gstt3, Gtf2a1, Gtf2a2, Gtf2b, Gtf2e2, Gtf2f2, Gtf2h1, Gtf2h2, Gtf2h3, Gtf2h4, Gtf2i, Gtf3c1, Gtf3c2, Gtf3c4, Gtf3c5, Gtf3c6, Gtpbp10, Gtpbp2, Gtpbp3, Gtpbp4,
Gtpbp8, Gucd1, Guf1, Guk1, Gulo, Gusb, Gys1, Gys2, Gzf1, H1f1, H1f2, H1f3, H1f4, H1f8, H2-T23, H2-T24, H2ac11, H2ac13, H2ac20, H2ac21, H2ac22, H2ac23, H2ac4, H2ac6, H2ac7,
H2ac8, H2aj, H2ax, H2az1, H2az2, H2bc14, H2bc18, H2bc21, H2bc22, H2bc27, H2bc3, H2bc4, H2bc7, H2bc9, H3-3a, H3c1, H3c2, H4c1, Haao, Habp2, Hacd2, Hacd3, Hace1, Hacl1, Hacl2,
Hadh, Hadha, Hadhb, Hagh, Hal, Hamp, Hand1, Hap1, Has2, Hat1, Haus1, Haus3, Haus4, Haus5, Haus6, Haus8, Havcr1, Havcr2, Hax1, Hbegf, Hbp1, Hbs1l, Hc, Hcar2, Hcfc1,
Hcfc1r1, Hcls1, Hcn3, Hcst, Hdac10, Hdac11, Hdac4, Hdac5, Hdac8, Hdac9, Hdc, Hddc2, Hddc3, Hdgf, Hdgfl2, Hdhd2, Hdhd3, Hdlbp, Heatr3, Heatr5b, Heatr6, Heca, Hectd1, Hectd2, Hectd3,
Heg1, Helb, Helq, Hemk1, Hemk2, Hepacam2, Herc1, Herc2, Herc3, Herc4, Herpud1, Herpud2, Hes1, Hes6, Hexa, Hexd, Hexim1, Hexim2, Heyl, Hfe, Hgd, Hgfac, Hgsnat, Hhex, Hibadh,
Hibch, Hic2, Hif1a, Higd1a, Hikeshi, Hilpda, Hinfp, Hint2, Hint3, Hip1, Hip1r, Hipk1, Hipk2, Hipk3, Hirip3, Hist1h2ap, Hivep1, Hivep3, Hjurp, Hjv, Hk3, Hlf, Hmbox1, Hmbs, Hmces,
Hmg20b, Hmgb1, Hmgb3, Hmgcl, Hmgcr, Hmgcs2, Hmgn3, Hmgn5, Hmgxb3, Hmgxb4, Hmmr, Hmox2, Hmx2, Hnf1a, Hnf1b, Hnf4a, Hnmt, Hnrnpa0, Hnrnpa1, Hnrnpa2b1, Hnrnpa3, Hnrnpc, Hnrnpd, Hnrnpdl, Hnrnpf,
Hnrnph1, Hnrnph3, Hnrnpk, Hnrnpl, Hnrnpll, Hnrnpr, Hnrnpu, Hnrnpul1, Hoga1, Homer1, Homez, Hook1, Hook2, Hopx, Hormad2, Hoxa7, Hoxb2, Hoxb3, Hoxb5, Hoxb7, Hoxc11, Hoxc5, Hoxc8, Hoxd3, Hoxd4,
Hp, Hp1bp3, Hpcal4, Hpd, Hpdl, Hpgd, Hpgds, Hpn, Hprt1, Hps1, Hps4, Hps5, Hps6, Hpx, Hras, Hrg, Hrh1, Hrob, Hs2st1, Hs3st3b1, Hs6st1, Hsbp1, Hscb, Hsd11b1, Hsd17b11,
Hsd17b12, Hsd17b13, Hsd17b14, Hsd17b2, Hsd17b7, Hsd3b1, Hsd3b3, Hsd3b7, Hsdl2, Hsf1, Hsf4, Hsp90aa1, Hsp90ab1, Hsp90b1, Hspa14, Hspa4, Hspa5, Hspa8, Hspa9, Hspb1, Hspb6, Hspb9, Hspbap1, Hspbp1, Hspe1,
Hsph1, Htra1, Htra2, Htra3, Htra4, Hus1, Huwe1, Hyal1, Hyal2, Hyal3, Hycc1, Hyi, Hyou1, Iba57, Ibtk, Ica1, Icam1, Ice1, Ice2, Icmt, Icosl, Id3, Id4, Idh1, Idh2,
Idh3a, Idh3b, Idh3g, Idi1, Ido1, Ido2, Idua, Ier2, Ier3ip1, Ier5, Iffo1, Iffo2, Ifi27, Ifi30, Ifi35, Ifi47, Ifih1, Ifit1bl1, Ifit1bl2, Ifitm10, Ifitm2, Ifitm3, Ifitm6, Ifna9, Ifnab,
Ifnar1, Ifnar2, Ifnb1, Ifngr2, Ifnlr1, Ifrd1, Ifrd2, Ift122, Ift140, Ift20, Ift22, Ift25, Ift46, Ift52, Ift56, Ift70b, Ift74, Ift80, Ift81, Ift88, Igbp1, Igf1, Igf2, Igf2bp3, Igfals,
Igfbp1, Igfbp2, Igfbp4, Igfbp5, Ighmbp2, Igkv4-92, Iglv3, Igsf11, Igsf5, Igsf6, Igsf8, Igsf9, Ik, Ikbkb, Ikbke, Ikbkg, Ikzf4, Ikzf5, Il10rb, Il11ra1, Il12rb2, Il13ra1, Il15, Il15ra, Il17rb,
Il17rc, Il18bp, Il1a, Il1b, Il1r1, Il1rl1, Il1rn, Il20rb, Il22ra1, Il4i1, Il4ra, Il6ra, Il6st, Il7, Ilf2, Immp2l, Immt, Imp3, Imp4, Impact, Impdh2, Impg2, Inafm2, Inava, Incenp,
Ing1, Ing3, Ing4, Inha, Inhbb, Inhbc, Inhbe, Inhca, Inip, Inka1, Inmt, Ino80, Ino80b, Ino80c, Ino80d, Inpp1, Inpp4a, Inpp4b, Inpp5a, Inpp5e, Inpp5f, Inpp5k, Insc, Insig1, Insig2,
Insr, Ints1, Ints10, Ints11, Ints13, Ints14, Ints2, Ints3, Ints4, Ints5, Ints6, Ints6l, Ints7, Ints8, Ints9, Intu, Invs, Ip6k1, Ip6k2, Ipcef1, Ipmk, Ipo7, Ipo9, Ipp, Ippk,
Iqcb1, Iqce, Iqcf6, Iqcg, Iqgap2, Irak1, Irak1bp1, Irak2, Irak3, Irf1, Irf2, Irf2bp2, Irf2bpl, Irf5, Irf6, Irf8, Irf9, Irgq, Irs3, Irx2, Irx3, Isca1, Iscu, Isg15, Isg20l2,
Ist1, Isy1, Itch, Itfg1, Itga1, Itga2b, Itga4, Itga9, Itgam, Itgax, Itgb1, Itgb1bp1, Itgb2, Itgb3bp, Itgb4, Itgb5, Itih2, Itih3, Itih4, Itm2b, Itpk1, Itpkb, Itpkc, Itpr1, Itprid1,
Itprid2, Itpripl1, Itsn1, Itsn2, Ivd, Ivns1abp, Iws1, Iyd, Izumo1, Jade1, Jag1, Jak1, Jak3, Jakmip3, Jam2, Jaml, Jarid2, Jdp2, Jkamp, Jmjd1c, Jmjd4, Jmjd6, Jmjd7, Jmjd8, Jmy,
Josd1, Josd2, Jpt1, Jpt2, Jrkl, Jtb, Jun, Junb, Kalrn, Kank1, Kank2, Kansl1, Kansl3, Kantr, Kat14, Kat2b, Kat5, Kat6a, Kat6b, Kat7, Kat8, Katna1, Katnal1, Katnb1, Katnip,
Kbtbd12, Kbtbd13, Kbtbd2, Kbtbd3, Kbtbd4, Kbtbd6, Kbtbd7, Kcmf1, Kcna7, Kcnab1, Kcnab2, Kcnh1, Kcnh6, Kcnj13, Kcnj16, Kcnj9, Kcnk13, Kcnk5, Kcnk6, Kcnmb3, Kcnmb4, Kcnn1, Kcnn4, Kcnq3, Kcnrg,
Kctd12, Kctd13, Kctd15, Kctd17, Kctd18, Kctd19, Kctd2, Kctd3, Kctd5, Kctd6, Kdelr1, Kdelr2, Kdg4, Kdm1a, Kdm1b, Kdm2b, Kdm3a, Kdm3b, Kdm4a, Kdm4b, Kdm4c, Kdm5a, Kdm5b, Kdm5c, Kdm5d,
Kdm6b, Kdm7a, Kdm8, Kdr, Kdsr, Keap1, Keg1, Khdc4, Khk, Khnyn, Khsrp, Kiaa0100, Kif11, Kif13a, Kif14, Kif15, Kif18a, Kif18b, Kif20a, Kif24, Kif28, Kif2a, Kif2c, Kif3b, Kif3c,
Kif5a, Kif5b, Kif5c, Kif6, Kif9, Kifap3, Kifbp, Kifc2, Kifc5b, Kin, Kiz, Klb, Klc4, Klf10, Klf11, Klf13, Klf15, Klf2, Klf3, Klf7, Klf9, Klhdc10, Klhdc2, Klhdc3, Klhdc4,
Klhdc7a, Klhdc8a, Klhdc8b, Klhdc9, Klhl11, Klhl13, Klhl17, Klhl18, Klhl20, Klhl21, Klhl23, Klhl26, Klhl28, Klhl35, Klhl36, Klhl6, Klhl9, Klk1b4, Klkb1, Kmo, Kmt2a, Kmt2e, Kmt5a, Kmt5b, Kng1,
Kng2, Knl1, Knstrn, Kntc1, Kpna1, Kpna2, Kpna3, Kpnb1, Kptn, Krabd3, Kras, Krcc1, Kremen1, Kremen2, Kri1, Krit1, Krr1, Krt15, Krt18, Krt23, Krt4, Krt8, Krtap15-1, Krtcap2, Ktn1,
Kxd1, Kyat1, Kyat3, L1cam, L3hypdh, L3mbtl1, Lacc1, Lactb, Lactb2, Lag3, Lama2, Lamb1, Lamb2, Lamb3, Lamc3, Lamtor1, Lamtor2, Lamtor3, Lamtor5, Lancl1, Lap3, Laptm4a, Laptm4b, Large2, Larp1,
Larp1b, Larp4, Larp4b, Lars1, Lars2, Lasp1, Lbh, Lbhd1, Lbp, Lbr, Lcat, Lclat1, Lcmt2, Lcn2, Lcn5, Lcor, Lcorl, Lcp1, Lcp2, Lctl, Ldaf1, Ldb1, Ldha, Ldhd, Ldlrad3,
Leap2, Lect2, Lefty1, Lekr1, Lemd1, Lemd2, Leng8, Leng9, Leo1, Leprot, Letm2, Letmd1, Lfng, Lgals3, Lgals3bp, Lgals4, Lgals8, Lgals9, Lgi3, Lgi4, Lgmn, Lgr4, Lgr6, Lhfpl7, Lhpp,
Lhx1, Lias, Liat1, Lifr, Lig1, Lig3, Lilrb4a, Lima1, Lims1, Lims2, Lin37, Lin52, Lin54, Lin7a, Lin7b, Lin7c, Lin9, Lingo4, Lins1, Lipc, Lipe, Lipn, Lipt1, Lipt2, Litaf,
Llgl1, Lman1, Lman2, Lman2l, Lmbr1, Lmbr1l, Lmbrd1, Lmf1, Lmln, Lmna, Lmnb1, Lmo2, Lmo7, Lmtk2, Lnpep, Lnpk, Lnx1, Lonp1, Lonp2, Lonrf3, Lpar2, Lpar3, Lpar5, Lpar6, Lpcat2,
Lpcat3, Lpgat1, Lpin1, Lpin2, Lpin3, Lpl, Lpp, Lrba, Lrch3, Lrch4, Lrfn2, Lrg1, Lrguk, Lrif1, Lrig1, Lrig2, Lrig3, Lrmda, Lrp1, Lrp11, Lrp12, Lrp2, Lrp2bp, Lrp3, Lrp4,
Lrp5, Lrp6, Lrpap1, Lrpprc, Lrr1, Lrrc1, Lrrc15, Lrrc18, Lrrc20, Lrrc24, Lrrc25, Lrrc27, Lrrc28, Lrrc36, Lrrc39, Lrrc40, Lrrc41, Lrrc42, Lrrc49, Lrrc51, Lrrc56, Lrrc58, Lrrc61, Lrrc66, Lrrc71,
Lrrc73, Lrrc74b, Lrrc75a, Lrrc75b, Lrrc8a, Lrrc8d, Lrrfip1, Lrriq3, Lrrk1, Lrrtm3, Lrsam1, Lrwd1, Lsg1, Lsm10, Lsm11, Lsm12, Lsm14a, Lsm14b, Lsm5, Lsm7, Lsp1, Lsr, Ltbp2, Ltbr, Ltn1,
LTO1, Luc7l, Luc7l2, Luc7l3, Lurap1, Lurap1l, Luzp1, Ly6f, Ly6g2, Ly6m, Ly96, Lyar, Lyl1, Lyn, Lypla1, Lyplal1, Lyrm1, Lyrm2, Lyrm4, Lyrm7, Lyrm9, Lyset, Lysmd1, Lysmd3, Lysmd4,
Lyz2, Lyzl6, Lzts1, Lzts2, Lzts3, Mab21l4, Macf1, Macrod1, Macrod2, Mad1l1, Mad2l1, Mad2l1bp, Mad2l2, Madd, Maea, Maf, Maf1, Mafb, Maff, Mafg, Mafk, Magea14, Mageb3, Maged2, Magi1,
Magi2, Magi3, Magix, Magoh, Magohb, Magt1, Maip1, Mak16, Malsu1, Malt1, Mamdc4, Maml1, Maml3, Man1a, Man1b1, Man2a1, Man2c1, Manba, Manf, Maob, Map1lc3a, Map1lc3b, Map1s, Map2k2, Map2k3,
Map2k4, Map2k5, Map2k6, Map3k1, Map3k10, Map3k14, Map3k15, Map3k2, Map3k21, Map3k4, Map3k5, Map3k7, Map3k8, Map3k9, Map4, Map4k1, Map4k5, Map7, Map7d1, Mapda, Mapk1, Mapk11, Mapk14, Mapk15, Mapk1ip1,
Mapk6, Mapk8, Mapk8ip3, Mapk9, Mapkap1, Mapkapk2, Mapkapk5, Mapkbp1, Mapre1, Mapre2, Mapre3, Marchf4, Marchf7, Marchf8, Marcks, Marf1, Mark2, Mark3, Mars1, Marveld1, Marveld2, Maskbp3, Masp2, Mast2, Mast4,
Mastl, Mat1a, Mat2a, Mat2b, Matr3, Mau2, Mavs, Max, Mbd2, Mbd3, Mbd4, Mbd5, Mbd6, Mbip, Mbl1, Mbl2, Mbnl1, Mboat7, Mbtd1, Mbtps1, Mc5r, Mcc, Mccc1, Mcemp1, Mcf2l,
Mcfd2, Mcl1, Mcm10, Mcm3, Mcm3ap, Mcm6, Mcm7, Mcm8, Mcmbp, Mcrip1, Mcrip2, Mcrs1, Mctp2, Mcts1, Mcts2, Mcur1, Mdfic, Mdh1, Mdh1b, Mdh2, Mdm2, Mdm4, Mdn1, Mdp1, Me1,
Me2, Mea1, Mecom, Mecr, Med1, Med10, Med12, Med13, Med13l, Med14, Med16, Med17, Med18, Med24, Med25, Med26, Med28, Med29, Med4, Med6, Med8, Med9, Mef2a, Mef2c, Mef2d,
Megf6, Megf8, Meig1, Meiob, Meis1, Meltf, Men1, Mep1b, Mepce, Mertk, Mesd, Mesp2, Met, Metap1, Metap1d, Metap2, Metrnl, Mettl13, Mettl14, Mettl15, Mettl17, Mettl18, Mettl2, Mettl21a, Mettl22,
Mettl23, Mettl25, Mettl25b, Mettl27, Mettl28, Mettl3, Mettl5, Mettl6, Mettl8, Mettl9, Mex3c, Mex3d, Mfap1a, Mfap1b, Mfap3, Mfap3l, Mff, Mfge8, Mfhas1, Mfn1, Mfsd1, Mfsd11, Mfsd6, Mga, Mgat1,
Mgat4a, Mgat4b, Mgat4e, Mgat5, Mgll, Mgme1, Mgmt, Mgrn1, Mgst1, Mgst3, Mia2, Mia3, Mib2, Mical1, Mical2, Micall1, Micos10, Micu1, Micu2, Micu3, Mid1, Mid1ip1, Mideas, Midn, Mief1,
Mief2, Mien1, Mier1, Mier3, Mif4gd, Miga1, Miga2, Mims1, Mindy1, Mindy2, Mindy3, Mios, Mipep, Mitd1, Mitf, Mki67, Mkks, Mkln1, Mknk1, Mknk2, Mkrn1, Mkrn2, Mkrn3, Mks1, Mlec,
Mlf2, Mlh1, Mlh3, Mlkl, Mllt10, Mllt11, Mlx, Mlxip, Mlxipl, Mlycd, Mmaa, Mmab, Mmachc, Mmadhc, Mmd, Mme, Mmgt1, Mmgt2, Mmp11, Mmp15, Mmp17, Mmp19, Mmp24, Mmp28, Mms22l,
Mmut, Mn1, Mnd1, Mnmip1, Mnt, Moap1, Mob1a, Mob1b, Mob2, Mob3b, Mob3c, Mob4, Mocos, Mocs1, Mocs2, Mocs3, Mogs, Mon1a, Mon1b, Morf4l1, Morf4l2, Morn1, Morn2, Morn5, Mosmo,
Mospd3, Mov10, Mpc1, Mpc2, Mpdu1, Mpdz, Mphosph8, Mphosph9, Mplkip, Mpnd, Mpp1, Mpp4, Mpp7, Mprip, Mpst, Mpv17l2, Mpz, Mpzl1, Mpzl2, Mrap, Mrfap1, Mrgbp, Mrgprb3, Mrgprb8, Mrgprx2,
Mri1, Mrm1, Mrm2, Mrm3, Mrnip, Mro, Mroh2a, Mroh7, Mroh8, Mrpl1, Mrpl11, Mrpl12, Mrpl13, Mrpl14, Mrpl15, Mrpl16, Mrpl17, Mrpl18, Mrpl19, Mrpl2, Mrpl20, Mrpl21, Mrpl23, Mrpl24, Mrpl28,
Mrpl30, Mrpl32, Mrpl33, Mrpl34, Mrpl35, Mrpl36, Mrpl37, Mrpl38, Mrpl39, Mrpl41, Mrpl42, Mrpl44, Mrpl45, Mrpl46, Mrpl47, Mrpl48, Mrpl50, Mrpl51, Mrpl52, Mrpl53, Mrpl55, Mrpl57, Mrpl58, Mrpl9, Mrps10,
Mrps11, Mrps12, Mrps14, Mrps15, Mrps16, Mrps17, Mrps18a, Mrps18c, Mrps2, Mrps21, Mrps22, Mrps24, Mrps25, Mrps26, Mrps27, Mrps28, Mrps30, Mrps31, Mrps33, Mrps34, Mrps35, Mrps5, Mrps6, Mrps7, Mrps9,
Mrrf, Mrs2, Mrtfb, Mrto4, Ms4a6b, Ms4a6c, Ms4a6d, Msh2, Msh3, Msh4, Msh6, Msl2, Msl3, Msl3l2, Msmo1, Msrb1, Msrb2, Mst1, Msto1, Mt-Cyb, Mt1, Mtap, Mtarc1, Mtarc2, Mtbp,
Mtch1, Mtch2, Mtcl2, Mtco1, Mtdh, Mterf3, Mterf4, Mtf1, Mtf2, Mtfmt, Mtfp1, Mtfr1, Mtg1, Mthfd1, Mthfd2, Mthfr, Mthfsd, Mthfsl, Mtif2, Mtln, Mtmr10, Mtmr11, Mtmr12, Mtmr14, Mtmr2,
Mtmr3, Mtmr6, Mtnap1, Mtnd1, Mtnd2, Mtnd3, Mtnd4, Mtnd4l, Mtnd5, Mtnd6, Mtpap, Mtpn, Mtr, Mtrex, Mtrr, Mttp, Mtus1, Mtx1, Mtx2, Mtx3, Muc1, Mug1, Mul1, Mup10, Mup11,
Mup14, Mup18, Mup6, Mus81, Mutyh, Mvb12a, Mvk, Mx2, Mxd1, Mxi1, Myadml2, Mybbp1a, Mybl2, Mybpc1, Myc, Mycbp, Mycbp2, Mycl, Mydgf, Myg1, Myh10, Myh14, Myh9, Myl12a, Myl4,
Myl6, Mylk, Mylpf, Mynn, Myo10, Myo18a, Myo1b, Myo1c, Myo1e, Myo5b, Myo6, Myo7a, Myo9b, Mysm1, Mzf1, Mzt2, N4bp1, N4bp2, N4bp2l1, N4bp2l2, N4bp3, Naa12, Naa15, Naa16, Naa20,
Naa25, Naa30, Naa35, Naa38, Naa60, Naa80, Naaa, Nab1, Nab2, Nabp1, Nabp2, Naca, Nacc1, Nadk, Nadk2, Nadsyn1, Nae1, Naf1, Naga, Nagk, Naglu, Nagpa, Nags, Naif1, Nampt,
Nanp, Nans, Nap1l1, Nap1l4, Napa, Napb, Napepld, Napg, Naprt, Narf, Nars1, Nars2, Nasp, Nat10, Nat2, Nat8f1, Nat8f2, Nat8f3, Nat8f4, Nat8f5, Nat9, Natd1, Nav2, Naxd, Naxe,
Nbas, Nbeal1, Nbeal2, Nbn, Nbr1, Ncald, Ncapd2, Ncapg, Ncaph, Ncaph2, Ncbp1, Nceh1, Ncf2, Ncf4, Nck1, Nck2, Nckap1, Nckap5, Nckipsd, Ncln, Ncoa2, Ncoa4, Ncoa5, Ncor2, Ncstn,
Ndc1, Nde1, Ndel1, Ndor1, Ndrg3, Ndufa1, Ndufa10, Ndufa11, Ndufa12, Ndufa13, Ndufa2, Ndufa3, Ndufa5, Ndufa6, Ndufa8, Ndufa9, Ndufab1, Ndufaf1, Ndufaf3, Ndufaf4, Ndufaf5, Ndufaf7, Ndufaf8, Ndufb10, Ndufb2,
Ndufb3, Ndufb4, Ndufb5, Ndufb6, Ndufb8, Ndufb9, Ndufc1, Ndufc2, Ndufs1, Ndufs2, Ndufs3, Ndufs4, Ndufs5, Ndufs6, Ndufs7, Ndufv1, Ndufv2, Ndufv3, Necab1, Necab2, Necap1, Necap2, Nectin1, Nectin2, Nedd1,
Nedd4, Nedd4l, Nedd8, Nedd9, Neil1, Neil2, Neil3, Nek1, Nek4, Nek6, Nek7, Nek9, Nelfa, Nelfb, Nelfcd, Nemf, Nemp1, Nemp2, Net1, Neu2, Neu3, Neurl2, Neurl3, Nf1, Nf2,
Nfam1, Nfat5, Nfatc2, Nfatc2ip, Nfatc3, Nfe2l1, Nfe2l2, Nfe2l3, Nfia, Nfib, Nfic, Nfil3, Nfix, Nfkb1, Nfkb2, Nfkbia, Nfkbib, Nfkbid, Nfkbiz, Nfs1, Nfu1, Nfx1, Nfxl1, Nfya, Nfyb,
Nfyc, Ngdn, Ngef, Ngly1, Nherf2, Nhlh1, Nhlrc1, Nhlrc2, Nhlrc3, Nhsl1, Niban2, Niban3, Nicn1, Nif3l1, Nifk, Ninj1, Ninj2, Ninl, Nip7, Nipa2, Nipal3, Nipbl, Nipsnap1, Nipsnap2, Nisch,
Nit1, Nkiras1, Nkiras2, Nktr, Nkx2-1, Nkx2-6, Nle1, Nlk, Nln, Nlrp3, Nmbr, Nme1, Nme3, Nme6, Nme7, Nme9, Nmi, Nmnat3, Nmral1, Nmrk1, Nmt2, Nnmt, Nnt, Nob1, Noc2l,
Noc3l, Noc4l, Noct, Nod1, Nod2, Nol11, Nol4l, Nol6, Nol7, Nol8, Nol9, Nolc1, Nom1, Nop14, Nop2, Nop53, Nop56, Nop58, Nopchap1, Nos1ap, Nos2, Nosip, Nostrin, Notch1, Notum,
Nova2, Noxo1, Npas2, Npat, Npc1, Npdc1, Npepps, Nphp3, Nploc4, Nppc, Npr1, Npr2, Nprl3, Nptx1, Nqo2, Nr0b2, Nr1d1, Nr1d2, Nr1h2, Nr1h3, Nr1h4, Nr1i2, Nr1i3, Nr2c1, Nr2c2,
Nr2f6, Nr3c2, Nr4a1, Nr4a3, Nr5a2, Nr6a1, Nradd, Nrbf2, Nrbp1, Nrdc, Nrde2, Nrep, Nrf1, Nrg4, Nrip1, Nrp1, Nrros, Nrtn, Nrxn3, Nsa2, Nsd2, Nsd3, Nsf, Nsfl1c, Nsl1,
Nsmaf, Nsmce2, Nsmce3, Nsmce4a, Nsmf, Nsrp1, Nsun2, Nsun3, Nsun4, Nsun5, Nsun6, Nt5c2, Nt5c3, Nt5dc3, Nt5m, Ntf3, Ntf5, Nthl1, Ntmt1, Ntrk1, Nuak1, Nuak2, Nubp1, Nubp2, Nucb1,
Nucks1, Nucleolin, Nudc, Nudcd1, Nudcd2, Nudt1, Nudt12, Nudt13, Nudt14, Nudt16, Nudt16l1, Nudt19, Nudt2, Nudt21, Nudt22, Nudt4, Nudt5, Nudt7, Nudt8, Nudt9, Nuf2, Nufip1, Nufip2, Numa1, Numb,
Nup107, Nup133, Nup153, Nup155, Nup188, Nup205, Nup210, Nup214, Nup35, Nup42, Nup50, Nup54, Nup58, Nup62cl, Nup85, Nupr1, Nus1, Nutf2, Nvl, Nxf1, Nxf2, Nxn, Nxnl1, Nxpe3, Nxph3,
Nxt1, Nxt2, Nyap1, Oas1b, Oas1c, Oasl1, Oat, Oaz2, Obi1, Obsl1, Ocel1, Ociad1, Ociad2, Ocln, Ocrl, Odad1, Odad3, Odad4, Odc1, Odf2, Odf2l, Odr4, Oga, Ogdh, Ogfod1,
Ogfod2, Ogfod3, Ogfrl1, Ogt, Oit3, Olfm3, Olfml1, Olig1, Oma1, Omd, Onecut1, Opa1, Oplah, Opn1sw, Opn3, Opn4, Optc, Optn, Or10a48, Or10a5, Or10d4c, Or13a24, Or1j1, Or1l4b, Or2a51,
Or2ag1b, Or2w4, Or4c105, Or51f1, Or51v8, Or52e3, Or52k2, Or52z14, Or5ac25, Or5al7, Or5k17, Or6c3, Or6f2, Or6x1, Or7g27, Or7g35, Or8b46, Or8g21, Or9m1b, Orai1, Orai2, Orai3, Orc1, Orc2, Orc3,
Orc4, Orc5, Orm1, Orm2, Ormdl2, Osbp2, Osbpl11, Osbpl1a, Osbpl5, Osbpl6, Osbpl7, Osbpl8, Osbpl9, Oscar, Oscp1, Oser1, Osgin1, Osr2, Ost4, Ostc, Ostf1, Otc, Otor, Otub1, Otub2,
Otud3, Otud4, Otud6b, Otud7b, Otulin, Ovca2, Oxa1l, Oxnad1, Oxr1, Oxsm, Oxsr1, Oxtr, P2rx3, P2rx7, P2ry1, P2ry14, P2ry2, P2ry6, P3h1, P3h2, P4hb, Pa2g4, Pabpc4, Pacc1, Pacrgl,
Pacs1, Pacs2, Pacsin2, Pacsin3, Paf1, Pafah1b1, Pafah1b2, Pafah2, Pag1, Pagr1a, Pagr1b, Pah, Paics, Paip2, Pak1ip1, Pak4, Pak6, Pakap, Palb2, Pald1, Palld, Palm3, Palmd, Pals2, Pam16,
Pan3, Pank1, Pank4, Papola, Pappa2, Papss2, Paqr5, Paqr7, Pard3, Pard3b, Pard6a, Pard6b, Parg, Parl, Parp11, Parp12, Parp2, Parp3, Parp4, Parp6, Parva, Parvg, Pask, Patj, Patz1,
Pawr, Pax6, Paxbp1, Paxx, Pbdc1, Pbld1, Pbld2, Pbrm1, Pbx1, Pbx4, Pbxip1, Pcbd1, Pcbd2, Pcbp1, Pcbp2, Pcca, Pccb, Pcdh1, Pcdh12, Pcdha4, Pcdhac2, Pcdhb3, Pcdhb6, Pcdhga12, Pcdhgc3,
Pcf11, Pcgf1, Pcgf3, Pcgf5, Pcid2, Pcif1, Pck1, Pcmt1, Pcmtd1, Pcmtd2, Pcna, Pcnp, Pcnt, Pcnx4, Pcolce, Pcp4l1, Pcsk4, Pcsk6, Pcsk9, Pctp, Pcx, Pcyox1, Pcyt1a, Pcyt2, Pdap1,
Pdcd10, Pdcd2, Pdcd4, Pdcd5, Pdcd6, Pdcd6ip, Pdcd7, Pdcl, Pde12, Pde1a, Pde1c, Pde3b, Pde4b, Pde4c, Pde4d, Pde4dip, Pde6b, Pde6c, Pde6d, Pde7a, Pde7b, Pde8a, Pde9a, Pdf, Pdgfa,
Pdgfc, Pdgfrl, Pdhb, Pdia3, Pdia4, Pdia5, Pdia6, Pdik1l, Pdk1, Pdk2, Pdk4, Pdlim1, Pdlim2, Pdlim5, Pdpk1, Pdrg1, Pds5a, Pds5b, Pdss1, Pdss2, Pdxdc1, Pdxk, Pdzd11, Pdzd2, Pdzd7,
Pdzd9, Pdzk1, Pdzk1ip1, Peak1, Pecr, Peli2, Pelo, Pemt, Pepd, Pepf, Per1, Perp, Pes1, Pet100, Pet117, Pex10, Pex11a, Pex11g, Pex12, Pex13, Pex16, Pex26, Pex3, Pex5, Pex6,
Pex7, Pfdn1, Pfdn2, Pfdn4, Pfdn5, Pfkfb1, Pfkfb2, Pfkfb3, Pfkfb4, Pfkl, Pfkm, Pfn4, Pgap1, Pgap2, Pgap3, Pgbd5, Pgghg, Pggt1b, Pgk1, Pgls, Pglyrp2, Pgm2, Pgp, Pgpep1, Pgpep1l,
Pgrmc2, Pgs1, Phactr1, Phactr4, Phax, Phb1, Phb2, Phc3, Pheta2, Phf1, Phf10, Phf11, Phf11b, Phf12, Phf13, Phf14, Phf2, Phf20, Phf20l1, Phf21a, Phf21b, Phf3, Phf5a, Phf7, Phf8,
Phip, Phka2, Phkb, Phkg1, Phkg2, Phlda1, Phldb2, Phlpp1, Phospho1, Phospho2, Phpt1, Phrf1, Phtf2, Phyh, Phyhd1, Phykpl, Pi4ka, Pi4kb, Pias1, Pias3, Pias4, Picalm, Pick1, Pid1, Pidd1,
Pierce2, Piezo1, Pigb, Pigc, Pigg, Pigh, Pigk, Pigl, Pigm, Pign, Pigo, Pigq, Pigr, Pigt, Pigx, Pih1d1, Pik3ap1, Pik3c2a, Pik3c2g, Pik3c3, Pik3cg, Pik3r1, Pik3r2, Pik3r4, Pik3r5,
Pikfyve, Pim3, Pin1, Pin1rt1, Pink1, Pip4p1, Pip5k1a, Pip5k1c, Pipox, Pisd, Pithd1, Pitpna, Pitpnb, Pitpnc1, Pitpnm2, Pja1, Pkd1, Pkd2l2, Pkdcc, Pkhd1, Pkib, Pklr, Pkn3, Pknox1, Pla1a,
Pla2g15, Pla2g4a, Pla2g4f, Pla2g6, Plaa, Plac8, Plag1, Plagl2, Plaur, Plcd3, Plce1, Plcg1, Plch1, Plcxd2, Pld4, Plec, Plek2, Plekha1, Plekha4, Plekha7, Plekha8, Plekhb1, Plekhb2, Plekhf1, Plekhf2,
Plekhg2, Plekhg5, Plekhg6, Plekhj1, Plekhm1, Plekhm2, Plekhm3, Plekho2, Plg, Plgrkt, Plin2, Plin3, Plin4, Plin5, Plk2, Plk3, Plk4, Pln, Plod3, Plp2, Plpbp, Plpp1, Plpp3, Plpp6, Plppr2,
Plppr3, Plrg1, Pls1, Pls3, Plscr1, Plscr2, Pltp, Plxna1, Plxna2, Plxnb1, Plxnb2, Plxnd1, Pm20d1, Pmepa1, Pmf1, Pml, Pmm2, Pmpcb, Pnisr, Pnkd, Pnkp, Pnliprp1, Pnn, Pnp, Pnpla2,
Pnpla6, Pnpla7, Pnpla8, Pnpo, Pnpt1, Pnrc1, Pnrc2, Poc1a, Poc1b, Podn, Pofut1, Pofut2, Poglut1, Pola1, Pola2, Polb, Pold2, Pold3, Poldip2, Poldip3, Pole, Pole3, Pole4, Polg, Poli,
Poll, Polm, Poln, Polq, Polr1a, Polr1b, Polr1c, Polr1e, Polr2a, Polr2b, Polr2c, Polr2d, Polr2e, Polr2f, Polr2g, Polr2h, Polr2i, Polr2j, Polr2m, Polr3b, Polr3c, Polr3d, Polr3e, Polr3f, Polr3gl,
Polr3k, Polrmt, Pom121, Pomgnt1, Pomk, Pomp, Pomt1, Pon3, Pop1, Pop4, Pop5, Popdc2, Por, Porcn, Pou2f1, Pou6f2, Ppa1, Ppa2, Ppan, Ppara, Ppargc1a, Ppargc1b, Ppat, Ppcdc, Ppdpf,
Ppef2, Ppfia3, Pphln1, Ppib, Ppid, Ppie, Ppif, Ppig, Ppih, Ppil1, Ppil3, Ppil4, Ppip5k1, Ppip5k2, Ppm1b, Ppm1f, Ppm1g, Ppm1h, Ppm1k, Ppm1l, Ppm1m, Ppme1, Ppp1r12a, Ppp1r12b, Ppp1r12c,
Ppp1r13l, Ppp1r14b, Ppp1r14c, Ppp1r15a, Ppp1r15b, Ppp1r16a, Ppp1r16b, Ppp1r21, Ppp1r27, Ppp1r35, Ppp1r37, Ppp1r3b, Ppp1r3e, Ppp1r3f, Ppp1r42, Ppp1r7, Ppp1r8, Ppp1r9a, Ppp1r9b, Ppp2ca, Ppp2cb, Ppp2r1a, Ppp2r1b, Ppp2r2d, Ppp2r3a,
Ppp2r3c, Ppp2r5c, Ppp2r5d, Ppp3ca, Ppp3cc, Ppp3r1, Ppp4r1, Ppp4r3a, Ppp4r3b, Ppp5c, Ppp6c, Ppp6r3, Pprc1, Ppt1, Ppy, Prap1, Prc1, Prcc, Prcp, Prdm1, Prdm10, Prdm2, Prdm4, Prdm8, Prdm9,
Prdx1, Prdx2, Prdx4, Prdx5, Prdx6, Preb, Prelid1, Prep, Prepl, Prex1, Prex2, Prg4, Prickle1, Prim2, Primpol, Prkaca, Prkacb, Prkag2, Prkar1a, Prkar1b, Prkar2a, Prkcd, Prkce, Prkch, Prkci,
Prkcsh, Prkcz, Prlr, Prmt3, Prmt5, Prmt6, Prmt7, Prmt9, Prob1, Proc, Proca1, Prodh2, Prok1, Prokr1, Prom1, Prorp, Prorsd1, Pros1, Proser1, Proser3, Prox1, Proz, Prpf18, Prpf3, Prpf38a,
Prpf38b, Prpf39, Prpf6, Prpf8, Prps1, Prpsap1, Prr13, Prr14, Prr14l, Prr15l, Prr16, Prrc1, Prrg2, Prrt3, Prss36, Prss46, Prss50, Prss8, Prune1, Prxl2b, Prxl2c, Psap, Psd3, Psen1, Psen2,
Psg16, Psip1, Pskh1, Psma1, Psma2, Psma3, Psma4, Psmb1, Psmb2, Psmb3, Psmb4, Psmb5, Psmc2, Psmc3, Psmc4, Psmc5, Psmd1, Psmd10, Psmd11, Psmd12, Psmd13, Psmd2, Psmd3, Psmd4, Psmd5,
Psmd7, Psmd8, Psmd9, Psme1, Psme2, Psme3, Psme3ip1, Psmf1, Psmg2, Psmg3, Psmg4, Pspc1, Psph, Psrc1, Ptbp1, Ptbp2, Ptcd1, Ptcd2, Ptcd3, Ptch1, Ptch2, Ptdss2, Pten, Ptges, Ptges2,
Ptges3, Ptges3l, Ptgfr, Ptgr2, Ptgr3, Ptk2, Ptk2b, Ptms, Ptov1, Ptp4a1, Ptpa, Ptpn1, Ptpn11, Ptpn12, Ptpn18, Ptpn2, Ptpn21, Ptpn23, Ptpn3, Ptpn4, Ptpn5, Ptpn6, Ptprb, Ptprd, Ptprf,
Ptprg, Ptprj, Ptprk, Ptprm, Ptrh2, Ptrhd1, Pts, Pttg1, Puf60, Pum2, Pum3, Pus1, Pus10, Pus3, Pvr, Pwp2, Pwwp2a, Pwwp3a, Pxk, Pxmp4, Pxn, Pxylp1, Pygl, Pygo2, Pym1,
Pyroxd1, Pyroxd2, Pzp2, Qars1, Qdpr, Qng1, Qpctl, Qprt, Qrich1, Qsox1, Qsox2, Qtgal, Qtman, Qtrt2, R3hcc1, R3hcc1l, R3hdm1, R3hdm2, Rab10, Rab11a, Rab11fip2, Rab11fip4, Rab11fip5, Rab13, Rab14,
Rab1a, Rab1b, Rab22a, Rab23, Rab24, Rab28, Rab29, Rab2a, Rab2b, Rab30, Rab31, Rab32, Rab33b, Rab34, Rab35, Rab37, Rab3d, Rab3gap1, Rab3il1, Rab40c, Rab43, Rab4b, Rab5a, Rab6a, Rab7
